Organism: Homo sapiens
Source: Harmonizome dataset Reactome Pathways 2024
Set type: pathway
Association: protein-pathway associations from curated pathways
Measurement: association by literature curation

Genes (13):
- IRF3 (interferon regulatory factor 3)
- IKBKE (inhibitor of nuclear factor kappa B kinase subunit epsilon)
- TANK (TRAF family member associated NFKB activator)
- UBA52 (ubiquitin A-52 residue ribosomal protein fusion product 1)
- UBC (ubiquitin C)
- TBK1 (TANK binding kinase 1)
- TRAF3 (TNF receptor associated factor 3)
- TICAM1 (TIR domain containing adaptor molecule 1)
- RPS27A (ribosomal protein S27a)
- TLR3 (toll like receptor 3)
- UBB (ubiquitin B)
- IRF7 (interferon regulatory factor 7)
- OPTN (optineurin)

Gene set: TICAM1-dependent activation of IRF3/IRF7
Link: https://reactome.org/PathwayBrowser/#/R-HSA-9013973
